Set: cd74
Organism: Homo sapiens
Source: Harmonizome dataset GeneRIF Biological Term Annotations
Set type: biological term
Association: gene-biological term associations from literature-supported statements describing functions of genes
Measurement: association by literature curation
CD74 molecule, major histocompatibility complex, class II invariant chain. The protein encoded by this gene associates with class II major histocompatibility complex (MHC) and is an important chaperone that regulates antigen presentation for immune response. It also serves as cell surface receptor for the cytokine macrophage migration inhibitory factor (MIF) which, when bound to the encoded protein, initiates survival pathways and cell proliferation. This protein also interacts with amyloid precursor protein (APP) and suppresses the production of amyloid beta (Abeta). Multiple alternatively spliced transcript variants encoding different isoforms have been identified. [provided by RefSeq, Aug 2011] (NCBI Entrez Gene Database, 972)

Genes (29):
- ADIPOQ (adiponectin, C1Q and collagen domain containing)
- AGTR1 (angiotensin II receptor type 1)
- C3 (complement C3)
- CCL2 (C-C motif chemokine ligand 2)
- CD14 (CD14 molecule)
- CD200 (CD200 molecule)
- CD36 (CD36 molecule (CD36 blood group))
- CD38 (CD38 molecule)
- CD47 (CD47 molecule)
- CD74 (CD74 molecule)
- CX3CR1 (C-X3-C motif chemokine receptor 1)
- CXCL8 (C-X-C motif chemokine ligand 8)
- CXCR4 (C-X-C motif chemokine receptor 4)
- EBAG9 (estrogen receptor binding site associated antigen 9)
- EGFR (epidermal growth factor receptor)
- HIF1A (hypoxia inducible factor 1 subunit alpha)
- HLA-DRA (major histocompatibility complex, class II, DR alpha)
- HLA-DRB1 (major histocompatibility complex, class II, DR beta 1)
- IFNGR1 (interferon gamma receptor 1)
- ITGA4 (integrin subunit alpha 4)
- ITGB2 (integrin subunit beta 2)
- MIF (macrophage migration inhibitory factor)
- NFKB1 (nuclear factor kappa B subunit 1)
- PTPRC (protein tyrosine phosphatase receptor type C)
- SPPL2A (signal peptide peptidase like 2A)
- STAT1 (signal transducer and activator of transcription 1)
- TLR2 (toll like receptor 2)
- TP63 (tumor protein p63)
- ZAP70 (zeta chain of T cell receptor associated protein kinase 70)
